Organism: Homo sapiens
Source: ChEA3 tissue library, lymphatic
Content: genes co-expressed with the factor in samples of this tissue

Co-expressed genes (300):
PTOV1, SCNN1D, ZNF513, TRMT1, HAGHL, KAT2A, CLASRP, ULK3, TAFAZZIN, PCSK4, TLE5, ACADVL, KLHL17, DAZAP1, IRF3, INO80E, XAB2, DUS1L, ZBTB48, CCDC78, CCDC61, SPOUT1, IFFO1, LRSAM1, SH3GL1P3,
AUP1, RHOT2, SNRNP70, KRI1, TAF1C, ZNF76, DHX34, STX4, PILRB, DNAJC4, SHARPIN, PSD, SNAPC4, CC2D1A, TMEM175, PRR22, SUGP1, CCDC159, HDAC10, LZTR1, PMM1, TIMM44, PYCR2, POLRMT, ZNF517,
ATAD3B, AP5Z1, NPEPL1, CDK5RAP3, CLK2, INTS11, ATP13A1, PPP1R12C, ANKZF1, SGSM3, MIR1199, CXXC1, FHIP2B, FASTK, DPH7, CPSF4, KIFC2, NOXA1, PRCC, PPAN, CCDC124, TYSND1, ZNF653, FAM156B, COASY,
RNPEPL1, QTRT1, TRMT2A, FBXL6, NAT9, TJAP1, PLA2G4B, CDK10, DDX51, VPS9D1, NSUN5P2, MAPK8IP3, PABPN1, MAP3K10, D2HGDH, SYMPK, ENGASE, SRRT, CCDC154, LYG1, GPX4, UCN, IDUA, DUS3L, NOC4L,
ADAMTSL5, LMF2, LRRC45, CIAO3, LLGL2, SAT2, TELO2, ILKAP, ENO3, EIF2D, TUT1, AKAP8L, FAM50A, RUSF1, UBE2J2, GSTK1, SCO2, ARFGAP1, YJU2B, RECQL5, ZFTRAF1, TSC2, DCAF15, WASH7P, CALML6,
E4F1, FO538757.1, THPO, TMEM219, OVGP1, SMYD5, PCED1A, HEXD, PELP1, PAN2, PGLS, RNF31, SPG7, B4GALT7, ANO8, GIGYF1, GLI4, INO80B, FCHO1, ELMO3, CPSF1, COG4, MRPL55, MFSD12, RANBP3,
UPK3BL1, DPP7, DDX41, RNF167, ANXA11, TRAPPC14, THOC6, LETMD1, CDC16, MBD6, TEX264, RNPEP, RASGRP2, ZNF444, PPP1R35, CDK5RAP1, HDAC6, FCSK, ECSIT, FKBP8, MIB2, ZNF276, AGER, RPL28, ENTR1,
LUC7L, NTHL1, ZGLP1, LRWD1, IFT27, CHTF18, EME2, THOP1, CTBP1, DDX56, TMEM259, PABPC1L, ARRDC2, PCYT2, ACAP1, UBE2M, ZFYVE27, CCNL2, TUFM, LRCH4, ZDHHC7, SH3GLB2, NOP2, POLM, MUTYH,
VASP, SLC29A2, INPPL1, ACBD4, PPIL2, RANGAP1, LAMTOR2, TRIM11, EML3, PITPNM1, FAAP20, NADK, MAN1B1, ATG4B, TRAPPC1, ALKBH2, MAPKAPK2, ARRDC1, PPP6R1, APBB3, FBRSL1, IL11RA, CENPT, CNOT3, ENTPD6,
ATP6V0C, RGS14, LEMD2, RANBP10, GMEB2, WASH2P, ADCK5, WASH6P, KLHDC4, SELENOO, WDR6, ANKRD24, NDUFV1, NELFB, BAP1, TCF25, NAA80, MICALL2, KYAT1, QARS, TBC1D17, RAB40C, PPP6R2, MLST8, STX10,
ZBTB17, ZNF18, PQBP1, RFNG, ZACN, VARS2, TMUB1, TRIM28, CAPS, HMG20B, MAPRE3, ACP5, CDK11A, PPP1R3F, HTRA2, GRIPAP1, TMEM161A, ACTR5, PRDX5, OCEL1, ATRIP, GMPPA, FCN3, ANAPC2, CTDSP1,
TSNARE1, TMEM86B, GNB2, IPO13, TMEM198B, PRR14, NCAPH2, FOXRED1, CSNK1G2, PARP6, MATCAP1, PRKRIP1, TCIRG1, DMAP1, C11orf68, UBXN6, HSF4, PNPLA6, PIGQ, TAB1, RABAC1, MZF1, COQ4, RHBDD3, CYBA

Transcription factor: ZNF692 (zinc finger protein 692)
